# Deficiency of steroid 21-monooxygenase

Organism: Homo sapiens
Source: DisGeNET, all sources
Class: Congenital Abnormality

Score 0.1 to 0.3 (3):
- CYP21A2 (cytochrome P450 family 21 subfamily A member 2)
- CYP21A1P (cytochrome P450 family 21 subfamily A member 1, pseudogene)
- POMC (proopiomelanocortin)

Score below 0.1, mostly text-mined (51):
HLA-B, AR, CYP2B6, C4B, GLO1, HSD3B2, TNXB, CYP2C19, CYP11B1, NR3C1, DKK1, ARR3, AZF1, C4A, CASR, CRH, CXADR, CYP3A7, CYP3A4, CYP17A1, DMD, FPR2, GH1, GNRH1, GRB7,
HLA-A, HLA-DOA, HSD17B1, TNC, IDS, IGF2, IRS1, CYP4F3, NR3C2, TNFRSF11B, PRKAR1A, TRIM27, BRD2, SPG7, TNFRSF1B, TNXA, BEST1, TNFSF11, NR1I2, NR1I3, TRIM13, CAPN10, CFC1, TBL1XR1, CXADRP1,
C4B_2

UMLS: C0268287
